Organism: Homo sapiens
Source: Enrichr library Rummagene transcription factors
Set type: gene sets mined from supplementary tables of open-access papers
Resource: https://rummagene.com/

Genes (26):
SMURF1, PNMA2, NMB, TRIM59, PARVA, ENTPD6, TMEM158, AFAP1, TGM2, ARPC1A, TNFRSF25, PPTC7, PSMB8, SRSF8, SLC39A10, TMEM242, CEBPD, APOL6, ARL2, CCL5, CHIC1, PGAP1, ARPIN, PRAG1, ANKRD28,
PLCG2

Gene set: PMC10251551-12885 2023 11010 MOESM4 ESM.pdf-38-ENSG00000196458 ZNF605
Study: PMC10251551
